# MP:0003231 abnormal placenta vasculature

Organism: Mus musculus
Source: Enrichr library MGI Mammalian Phenotype 2017
Set type: genes associated with a phenotype

Genes (51):
Notch1, Birc6, Itgav, Rpl38, Spint1, Ovol2, Hsp90ab1, Cited1, Fosl1, Pdgfrb, Wnt2, Cacna1s, Socs3, Parva, Akt1, Pdgfra, Pkd1, Pak4, Fgfr2, Arap3, Esx1, Ss18, Pdgfb, Mapk7, Notch2,
Ddx3x, Asb4, Vegfa, Ncoa6, Zfp36l1, Rtel1, Cdh5, Fn1, Zwilch, Chuk, Med1, Commd1, Fbxw7as1, Atf2, Gab1, Itgb8, Paxip1, Mapk1, Slc8a1, Hs6st1, Comt, Slk, Mapk14, Dll4, Stk11,
Ssr3
